Gene list: proteolysis
Species: Homo sapiens
Database: Harmonizome dataset GO Biological Process Annotations 2023
Description: The hydrolysis of proteins into smaller polypeptides and/or amino acids by cleavage of their peptide bonds. (Gene Ontology, GO_0006508)
Link: http://amigo.geneontology.org/amigo/term/GO_0006508
Set type: biological process
Association: gene-biological process associations from curated gene annotations
Measurement: association by literature curation

Genes (331):
ACAN ACE ADAM10 ADAM11 ADAM12 ADAM15 ADAM17 ADAM19 ADAM2 ADAM20 ADAM21 ADAM22 ADAM23 ADAM28 ADAM29 ADAM30 ADAM32 ADAM33 ADAM7 ADAM8 ADAMDEC1 ADAMTS1 ADAMTS10 ADAMTS12 ADAMTS13
ADAMTS14 ADAMTS15 ADAMTS16 ADAMTS17 ADAMTS18 ADAMTS19 ADAMTS2 ADAMTS20 ADAMTS3 ADAMTS4 ADAMTS5 ADAMTS6 ADAMTS7 ADAMTS8 ADAMTS9 ADGRV1 AEBP1 AFG3L2 ANPEP APEH APH1A APH1B ASPRV1 ATG4A ATG4B
ATG4C ATG4D AZU1 BACE1 BACE2 BMP1 CAPN1 CAPN10 CAPN11 CAPN12 CAPN13 CAPN14 CAPN15 CAPN2 CAPN3 CAPN5 CAPN6 CAPN7 CAPN8 CAPN9 CAPNS1 CARD8 CASP1 CASP2 CASP3
CASP4 CASP6 CASP7 CASP8 CEL CELA1 CELA2A CELA2B CELA3A CELA3B CFH CLN3 CLPP CLPX CNDP1 CNDP2 CNTN1 COLEC10 COLEC11 CPA1 CPA2 CPA3 CPA4 CPA5 CPB1
CPB2 CPD CPE CPM CPN1 CPNE1 CPOX CPQ CPXM1 CPXM2 CPZ CTRB1 CTRB2 CTRC CTRL CTSA CTSB CTSC CTSD CTSE CTSF CTSG CTSH CTSK CTSL
CTSS CTSV CTSW CTSZ CUL7 CXCR4 CYP2A6 DDI2 DESI1 DHH DPP3 DPP4 DPP8 DPP9 ECE1 ECE2 ECEL1 EEF1AKMT4-ECE2 ELANE ENDOU ENPEP ERAP1 ERAP2 ERMP1 F12
F7 F9 FAM111A FBXL2 FBXL6 FBXO2 FBXO3 FBXO6 FBXW2 FCN1 FCN2 FCN3 FOLH1 FURIN GGT1 GGT5 GZMA GZMB HABP2 HGF HGFAC HM13 HPN HTRA1 HTRA2
HTRA4 IDE IHH KEL KLK12 KLK13 KLK14 KLK3 KLK4 KLKB1 LACTB LCN1 LGMN LNPEP LOC440434 LONP1 LONP2 LPA LRP8 LVRN MALT1 MBL2 MBTPS1 MDM2 METAP2
MME MMEL1 MMP1 MMP12 MMP14 MMP15 MMP16 MMP17 MMP19 MMP2 MMP23B MMP24 MMP26 MMP3 MMP7 MMP8 MMP9 NAALAD2 NAPSA NCSTN NEDD8 NLN NLRP1 NPEPL1 NPEPPS
OGT OLR1 PAPPA PAPPA2 PARL PCOLCE PCSK1 PCSK2 PCSK4 PCSK5 PCSK6 PCSK7 PEPD PGA3 PGA4 PGA5 PGC PHEX PIP PITRM1 PLAT PLAU PLG PM20D2 PROC
PRSS1 PRSS2 PRSS21 PRSS22 PRSS29P PRSS3 PRSS33 PRSS38 PRSS3P2 PRSS42P PRSS45P PRSS47P PRSS48 PRSS50 PRSS54 PRSS56 PRSS57 PRTN3 PSEN1 PSEN2 PSENEN PSMA6 PSMB11 PSMB5 PSMC4
PTCH1 REN RET RNF123 RNPEP RNPEPL1 RSPRY1 SDE2 SENP1 SENP6 SHH SPCS1 SPCS3 SPG7 SPPL2A SPPL2B SPPL2C SPPL3 SPRTN SRGN ST14 SVBP TASP1 TBL1X THBD
THOP1 TINAGL1 TLL1 TLL2 TMPRSS11D TMPRSS11E TMPRSS2 TMPRSS4 TMPRSS5 TMPRSS6 TMPRSS7 TPP1 TPSAB1 TPSD1 TPSG1 TRABD2A TRABD2B TRHDE TYSND1 UBA3 UBD UBE3A UFSP2 USP25 VASH1
VASH2 VHL WFDC2 XPNPEP1 XPNPEP3 ZMPSTE24
